autosomal recessive severe congenital neutropenia due to JAGN1 deficiency
Homo sapiens, GenCC gene-disease validity submissions

Identifier: MONDO:0014456

Genes (1):
- JAGN1 (jagunal vesicle mediated transporter 1): strong (autosomal recessive, Labcorp Genetics (formerly Invitae)) PMID:25129144 PMID:25129145; supportive (autosomal recessive, Orphanet) PMID:25129144; definitive (autosomal recessive, G2P) PMID:25129144; strong (autosomal recessive, PanelApp Australia) PMID:25129144
